Organism: Candida parapsilosis CDC317
Source: Gene Ontology annotations
Aspect: molecular function
Evidence codes: IEA electronic annotation

Genes annotated directly (1):
- SUL2 (sulfate permease): enables, IEA

GO term: secondary active sulfate transmembrane transporter activity
Enables the secondary active transfer of sulfate from one side of a membrane to the other. Secondary active transport is the transfer of a solute across a membrane, up its concentration gradient. The transporter binds the solute and undergoes a series of conformational changes. Transport works equally well in either direction and is driven by a chemiosmotic source of energy. Secondary active transporters include symporters and antiporters.
Identifier: GO:0008271
Synonyms: secondary active sulphate transmembrane transporter activity; sulphate porter activity
Parent terms: is a sulfate transmembrane transporter activity; is a secondary active transmembrane transporter activity
